oxidoreductase activity, acting on the CH-OH group of donors, NAD or NADP as acceptor
Gallus gallus, Gene Ontology annotations

Catalysis of an oxidation-reduction (redox) reaction in which a CH-OH group acts as a hydrogen or electron donor and reduces NAD+ or NADP.

Identifier: GO:0016616
Parent terms: is a oxidoreductase activity, acting on CH-OH group of donors
Child terms with annotated genes: acylglycerone-phosphate reductase (NADP+) activity (1); (3S)-3-hydroxyacyl-CoA dehydrogenase (NAD+) activity (4); 3-hydroxybutyrate dehydrogenase activity (3); IMP dehydrogenase activity (1); UDP-glucose 6-dehydrogenase activity (1); 3-oxoacyl-[acyl-carrier-protein] reductase (NADPH) activity (1); glucose-6-phosphate dehydrogenase activity (1); hydroxymethylglutaryl-CoA reductase (NADPH) activity (1); isocitrate dehydrogenase [NAD(P)+] activity (3); malate dehydrogenase (decarboxylating) (NAD+) activity (1); malate dehydrogenase (decarboxylating) (NADP+) activity (3); phosphogluconate dehydrogenase (decarboxylating) activity (1); phosphoglycerate dehydrogenase activity (1); sepiapterin reductase (NADP+) activity (1); 3-hydroxyisobutyrate dehydrogenase activity (1); L-threonine 3-dehydrogenase activity (1); 15-hydroxyprostaglandin dehydrogenase (NAD+) activity (1); 4-oxoproline reductase activity (1); hydroxypyruvate reductase [NAD(P)H] activity (4); alcohol dehydrogenase [NAD(P)+] activity (27); L-malate dehydrogenase (NAD+) activity (3); steroid dehydrogenase activity, acting on the CH-OH group of donors, NAD or NADP as acceptor (17); 3-hydroxy-2-methylbutyryl-CoA dehydrogenase activity (1); 15-hydroxyicosatetraenoate dehydrogenase activity (1); D-arabinitol 2-dehydrogenase activity (1); 3-dehydrosphinganine reductase activity (1); D-xylose 1-dehydrogenase (NADP+) activity (1); erythrulose reductase activity (1); galactose 1-dehydrogenase (NADP+) activity (1); glucose 1-dehydrogenase [NAD(P)+] activity (2); L-glucuronate reductase activity (1); glucuronolactone reductase activity (1); glycerol-3-phosphate dehydrogenase [NAD(P)+] activity (2); L-xylulose reductase (NADPH) activity (1); L-gulonate 3-dehydrogenase activity (1); ribose 1-dehydrogenase (NADP+) activity (1); GDP-L-fucose synthase activity (1); S-nitrosoglutathione reductase (NADH) activity (1); L-2-hydroxycarboxylate dehydrogenase (NAD+) activity (3); glyoxylate reductase activity (4); (2R)-2-hydroxyacid dehydrogenase (NAD+) activity (1); very-long-chain 3-oxoacyl-CoA reductase activity (1); S-nitrosoglutathione reductase (NADPH) activity (1)
Aspect: molecular function
Evidence codes: IBA biological aspect of ancestor; IEA electronic annotation

Genes annotated directly (2):
- LOC427595 (uncharacterized LOC427595): enables, IBA; IEA
- DHRS7C (dehydrogenase/reductase (SDR family) member 7C): enables, IBA; IEA

Genes annotated directly: enables, IEA (44):
- A0A8V0Y4H3
- CBR3 (carbonyl reductase 3)
- CBR4 (carbonyl reductase 4)
- CRYL1 (crystallin lambda 1)
- CTBP1 (C-terminal binding protein 1)
- CTBP2 (C-terminal binding protein 2)
- CTBPL (C-terminal binding protein like)
- DCXR (dicarbonyl and L-xylulose reductase)
- DHRS11 (dehydrogenase/reductase 11)
- DHRS7 (dehydrogenase/reductase 7)
- DHRS7B (dehydrogenase/reductase 7B)
- EHHADH (enoyl-CoA hydratase and 3-hydroxyacyl CoA dehydrogenase)
- GPD1 (glycerol-3-phosphate dehydrogenase 1)
- GPD1L (glycerol-3-phosphate dehydrogenase 1 like)
- GPD1L2 (glycerol-3-phosphate dehydrogenase 1)
- GRHPR (glyoxylate and hydroxypyruvate reductase)
- HADH (hydroxyacyl-CoA dehydrogenase)
- HADHA (hydroxyacyl-CoA dehydrogenase/3-ketoacyl-CoA thiolase/enoyl-CoA hydratase (trifunctional protein), alpha subunit)
- HMGCR (3-hydroxy-3-methylglutaryl-CoA reductase)
- HPGD (hydroxyprostaglandin dehydrogenase 15-(NAD))
- HSD11B2 (hydroxysteroid 11-beta dehydrogenase 2)
- HSD17B1 (hydroxysteroid 17-beta dehydrogenase 1)
- HSD17B10 (hydroxysteroid (17-beta) dehydrogenase 10)
- HSD17B4 (hydroxysteroid 17-beta dehydrogenase 4)
- HSD3B1 (hydroxy-delta-5-steroid dehydrogenase, 3 beta- and steroid delta-isomerase 1)
- IDH1 (isocitrate dehydrogenase (NADP(+)) 1, cytosolic)
- IDH2 (isocitrate dehydrogenase (NADP(+)) 2, mitochondrial)
- IDH3A (isocitrate dehydrogenase 3 (NAD(+)) alpha)
- IDH3B (isocitrate dehydrogenase 3 (NAD(+)) beta)
- LDHA (lactate dehydrogenase A)
- LDHB (lactate dehydrogenase B)
- LOC121108229 (NAD-dependent malic enzyme, mitochondrial-like)
- LOC420807 (uncharacterized LOC420807)
- LOC420808 (probable 2-ketogluconate reductase-like)
- MDH1 (malate dehydrogenase 1)
- MDH1B (malate dehydrogenase 1B)
- MDH2 (malate dehydrogenase 2)
- ME1 (malic enzyme 1)
- ME3 (malic enzyme 3)
- PHGDH (phosphoglycerate dehydrogenase)
- RDH8 (retinol dehydrogenase 8)
- SORD (sorbitol dehydrogenase)
- UEVLD (UEV and lactate/malate dehyrogenase domains)
- UGDH (UDP-glucose 6-dehydrogenase)

Genes annotated directly: enables, IBA (7):
- HSD17B11 (hydroxysteroid 17-beta dehydrogenase 11)
- HSD17B13 (hydroxysteroid 17-beta dehydrogenase 13)
- LOC121106941 (estradiol 17-beta-dehydrogenase 8-like)
- LOC121106957 (estradiol 17-beta-dehydrogenase 8-like)
- RDH10 (retinol dehydrogenase 10 (all-trans))
- SDR16C5 (short chain dehydrogenase/reductase family 16C, member 5)
- SDR16C6 (short chain dehydrogenase/reductase family 16C member 6)

Genes annotated directly: enables, IEA; IBA (5):
- HSD3B7L (hydroxy-delta-5-steroid dehydrogenase, 3 beta- and steroid delta-isomerase 7 like)
- NSDHL (NAD(P) dependent steroid dehydrogenase-like)
- SDR42E1 (short chain dehydrogenase/reductase family 42E, member 1)
- SDR42E2 (short chain dehydrogenase/reductase family 42E, member 2)
- SDR42E2B (short chain dehydrogenase/reductase family 42E, member 2B)

Further genes annotated to more specific terms (43):
A0A8V0ZWZ7 ADH1C ADH6 ADHFE1 AKR1A1 AKR1B1 AKR1B10 AKR1E2 AKR7A2 ALDH1A2 BDH1 BDH1A BDH2 DHDH DHRS3 DHRS4 FASN GFUS H6PD HIBADH HSD11B1A HSD11B1B HSD11B1L HSD17B12 HSD17B2
HSD17B3 HSD17B7 IMPDH2 KCNAB1 KCNAB2 KDSR LDHD LOC100859726 LOC121106449 LOC418170 PGD RDH11 RDH14 RDH16 RDH8L2 SPR SRD5A2 TDH
